Human immunodeficiency virus type 2 (ISOLATE GHANA-1): curated Gene Ontology annotations
Source: UniProt-GOA
Evidence codes: IPI physical interaction; ISS sequence or structural similarity

identical protein binding (molecular function, GO:0042802)
- vpx (Protein Vpx): enables, IPI with UniProtKB:P18045 PMID:25936766

protein binding (molecular function, GO:0005515)
- vpx: enables, IPI with UniProtKB:Q16531 PMID:19264781; enables, IPI with UniProtKB:Q9Y4B6 PMID:19264781

host cell plasma membrane (cellular component, GO:0020002)
- gag (Gag polyprotein): located in, ISS

virion membrane (cellular component, GO:0055036)
- gag: located in, ISS
